GO term: [protein]-asparagine 3-dioxygenase activity
Species: Canis lupus familiaris
Database: Gene Ontology annotations
Description: Catalysis of the reaction: peptidyl L-asparagine + 2-oxoglutarate + O2 = peptidyl 3-hydroxy-L-asparagine + succinate + CO2.
Identifier: GO:0036140
Synonyms: peptidyl-asparagine 3-dioxygenase activity
Parent terms: is a 2-oxoglutarate-dependent dioxygenase activity; is a catalytic activity, acting on a protein
Aspect: molecular function
Evidence codes: IBA biological aspect of ancestor; IEA electronic annotation

Genes annotated directly (1):
- HIF1AN (hypoxia inducible factor 1 subunit alpha inhibitor): enables, IEA; IBA
